Organism: Homo sapiens
Source: miEAA, miRPathDB GO Biological process mature

microRNAs (3):
hsa-miR-126-3p hsa-miR-451a hsa-miR-625-3p

microRNA set: regulation of anion transport
